Organism: Homo sapiens
Source: TFLink, small- and large-scale evidence

Targets (1):
- ASPM (assembly factor for spindle microtubules)

Transcription factor: FOXJ1 (forkhead box J1)
